Organism: Homo sapiens
Source: MSigDB 2026.2.Hs, Human Phenotype Ontology

Members (51):
ABCD3, ADCY6, ADNP, ARHGAP29, ARHGEF38, ASPA, ATP1A2, ATP1A3, BMP4, CACNA1A, CDH1, CNTNAP1, COBLL1, DLG1, DLX4, EXOSC9, FLCN, GIPC1, GRHL3, GRIN1, HTT, IRF6, LRP12, MSX1, MT-TL2,
MTRFR, NECTIN1, NGLY1, NOTCH2NLC, NUTM2B-AS1, PDGFRA, RAI1, RHOBTB2, RIC1, RILPL1, SCN2A, SCUBE3, SEPSECS, SLC1A3, SLC2A1, SLC2A3, TAF1, TANGO2, TP63, TSEN15, TSEN2, TSEN34, TSEN54, UBB, YY1,
ZNF699

Gene list: HP_ORAL_PHARYNGEAL_DYSPHAGIA
Oral-pharyngeal dysphagia
Exact source: HP:0200136
